Compound: Ramelteon
Species: Homo sapiens
Database: DSigDB
Evidence: approved drug, PubChem bioassay activity

Targets (2):
- MTNR1A (melatonin receptor 1A): Ki 1.38e-05 uM
- MTNR1B (melatonin receptor 1B): Ki 4.5e-05 uM
